Gene list: Top 500 down genes for SARS-CoV-2 infection in Rhesus macaques at Group 1 dose in Bronchoalveolar Lavage at 7 DPI from GSE156701
Species: Homo sapiens
Database: Enrichr library COVID-19 Related Gene Sets 2021
Study: GSE156701
Set type: gene sets from coronavirus studies: infection signatures, host interactors and screen hits
Resource: https://maayanlab.cloud/covid19/

Genes (455):
ABCA10 ABCA6 ABRA ACADL ACE2 ACIN1 ADAM23 ADAMTS13 ADGB ADIPOQ ADRB1 AIF1 AIG1 AK9 AKAP9 ALDH2 ALDH3B2 ALMS1 AMIGO2 AMOTL1 AMY2B ANK3 ANKRD11 ANKRD2 ANKRD26
ANKRD55 ANP32A AP1S2 APOC2 AR ARGLU1 ARHGAP24 ARHGEF28 ARHGEF37 ARHGEF38 ARL13B ARL4D ARL6IP4 ASXL1 ATP10A ATP13A4 ATRX ATXN1 AWAT2 B4GALNT3 BATF3 BAZ2B BCO2 BEX5 BFSP2
BIRC7 BLK BMS1 BTNL9 C1QA C4A CACNA1F CACNB4 CADPS CAPN11 CAPN3 CAPN9 CBLN4 CBR3 CCDC12 CCDC122 CCDC148 CCDC154 CCDC39 CCDC78 CCDC88B CCL15 CCL17 CCL18 CCR6
CD164L2 CD19 CD22 CD79B CDC42BPB CDCA7L CDH23 CDK11A CDK3 CDR1 CEACAM4 CEP164 CEP290 CFAP210 CFAP99 CGNL1 CHD4 CHD6 CHIT1 CHRNA10 CIB3 CISD3 CLDN3 CLEC17A CLEC4A
CLEC4D CLEC4E CLEC5A CLEC6A CLIP4 CLK1 CNTRL COLEC12 CPA3 CPEB4 CPT1B CRYBG3 CSNK2A2 CSPP1 CYP2F1 CYYR1 DDRGK1 DIXDC1 DLEC1 DLL1 DNAH1 DNAH11 DNAH2 DNAH9 DNASE1L2
DNLZ DPM3 DRC11 DRC12 DYDC2 DYNC2H1 EBF3 EDNRA EGR2 EIF5B ELL3 ENO2 ENPP1 ENPP4 ENTREP1 EPC1 ERAP2 ETAA1 EXOC3L4 F10 FABP4 FAM133B FAM151A FAM184A FAM228B
FAM9C FCAMR FCER1A FCRL1 FCRL4 FCRL5 FFAR4 FHL1 FILIP1 FIS1 FJX1 FMN1 FMO2 FMR1 FOLR3 FRK FZD7 GAS2L2 GATA2 GCA GCC2 GCHFR GCSAML GEN1 GOLGA7B
GPAM GPATCH2 GPD1 GPR162 GPR82 GPRASP1 GPRC5B GPT GRIP2 GSTO1 GYPC HAGHL HBEGF HEG1 HIPK2 HOXB6 HOXB7 HPD HPGDS HRH1 HSD17B1 HSPE1 IFNLR1 IFT74 IGF1
IGF2BP2 IGSF8 IL17D ING5 INHBA INHBB INPP5J INTU IPO8 IRS2 ITPKB ITPR1 JAG1 JAG2 JAKMIP2 JOSD1 JPH3 KAZN KCNA1 KCNK12 KEL KIF13B KIF1A KIF21A KLC2
KLRB1 KLRG1 KPNB1 LAIR2 LCA5L LIMCH1 LIN7B LRRC14B LRRC43 LRRC66 LRRC71 LRRIQ1 LTA LTA4H LUC7L LUC7L3 LUZP1 LY86 MAB21L1 MAGIX MAML3 MAPK10 MAPKAPK2 MAT1A MATN2
MBLAC1 MBP MC3R MED11 MEGF8 MEPCE METRN MGST2 MICAL3 MLLT6 MMP10 MMP12 MNS1 MOK MORN1 MORN3 MPC2 MPHOSPH8 MRC1 MS4A1 MSL1 MT1F MTCL3 MYBPH NAA16
NEK10 NID1 NINJ2 NKAP NKTR NME3 NOL7 NPFF NRG2 NUPR1 OR2A5 OR6V1 OVOL2 OXT PABPC4 PAK3 PAX5 PAXBP1 PCF11 PDGFA PDGFC PDZD4 PER3 PFAS PFDN2
PFDN5 PGM5 PHIP PIGZ PILRB PIM2 PLEKHG4B PLEKHH2 PLXNB1 PNISR PNKP PNLDC1 PNN PODXL2 PON1 PPM1N PPP1R13B PRP4K PRPF38B PRSS12 PRSS21 PRUNE2 PTGDS PTGS1 PTPRT
PTPRU PWWP2B RAB13 RABGGTB RAMP1 RANBP2 RBBP6 RBM25 RBM34 RBP4 RETN REV1 RGCC RGS13 RHOXF2B RIMBP2 RNMT RNPC3 RRAGD RSBN1 RSBN1L RSF1 RSRC2 RTN3 RUFY4
SAFB SASH1 SAT2 SCAND1 SCGB1D4 SCGB2A1 SCN8A SEC14L3 SEC62 SEMA3D SERF2 SERPINI2 SFSWAP SH2D4B SIGLEC6 SLC5A10 SLC6A16 SLFN11 SLFNL1 SMAD9 SMC6 SMIM10 SMIM5 SNAPC4 SNX20
SNX29 SON SORCS1 SPEF2 SPSB2 SREK1 SRFBP1 SRRM2 STAC STARD9 STEAP3 SULT1B1 SVIL SYNDIG1 SYNJ2 TAF1D TBC1D5 TCAP TCEAL2 TCF23 TCF7L2 TCL1A TEF TEP1 TEX9
TFF3 TIPE2 TMC5 TMEM121 TMEM91 TNK2 TNNI3 TNNT3 TOMM7 TOX2 TP53I13 TPGS1 TPRN TPSAB1 TRA2A TRH TRHDE TRIM44 TRPV1 TSPAN1 TSPYL2 TTC16 TTC36 TTN TXLNB
ULBP1 UPF2 UPF3A UPF3B USHBP1 USP36 VCAM1 VPREB3 VPS13C WBP4 WDFY3 WDR64 WFIKKN1 YTHDC1 ZBED5 ZBTB4 ZBTB40 ZC3H12B ZC3H13 ZC3H6 ZDBF2 ZDHHC11 ZFP28 ZFTRAF1 ZMAT1
ZNF276 ZNF292 ZNF683 ZNF704 ZNF862
